PMC11310285__F2
Homo sapiens, Harmonizome dataset PFOCR Pathway Figure Associations 2024

Hypoxia pathway proteins-microRNA-phosphodiesterase crosstalk in steroidogenesis regulation (Pathway Figure Optical Character Recognition, )

Study: PMC11310285
Link: https://pfocr.wikipathways.org/figures/PMC11310285__F2.html
Set type: pathway
Association: protein-pathway associations extracted from figures in published literature
Measurement: association by literature curation

Genes (9):
- CYP11A1 (cytochrome P450 family 11 subfamily A member 1)
- PDE8B (phosphodiesterase 8B)
- STAR (steroidogenic acute regulatory protein)
- CYP17A1 (cytochrome P450 family 17 subfamily A member 1)
- HIF1A (hypoxia inducible factor 1 subunit alpha)
- HSD11B1 (hydroxysteroid 11-beta dehydrogenase 1)
- CYP11B1 (cytochrome P450 family 11 subfamily B member 1)
- PDE2A (phosphodiesterase 2A)
- HSD11B2 (hydroxysteroid 11-beta dehydrogenase 2)
